GO term: chloride transport
Species: Escherichia coli K-12
Database: Gene Ontology annotations
Description: The directed movement of chloride into, out of or within a cell, or between cells, by means of some agent such as a transporter or pore.
Identifier: GO:0006821
Parent terms: is a monoatomic anion transport; is a inorganic anion transport
Child terms with annotated genes: chloride transmembrane transport (4)
Aspect: biological process
Evidence codes: IEA electronic annotation

Genes annotated directly (3):
- clcA (chloride:H(+) antiporter ClcA): involved in, IEA
- yfeO (putative transport protein YfeO): involved in, IEA
- clcB (putative chloride:H(+) antiporter ClcB): involved in, IEA

Further genes annotated to more specific terms (1):
- yneE (PF01062 family inner membrane protein YneE)
